# melanocyte adhesion

Organism: Rattus norvegicus
Source: Gene Ontology annotations
Aspect: biological process
Evidence codes: ISO sequence orthology

The attachment of a melanocyte to another cell via adhesion molecules.

Genes annotated directly (1):
- Kit (KIT proto-oncogene receptor tyrosine kinase): involved in, ISO

Identifier: GO:0097326
Parent terms: is a epithelial cell-cell adhesion
